cis
Homo sapiens, Harmonizome dataset GeneRIF Biological Term Annotations

Set type: biological term
Association: gene-biological term associations from literature-supported statements describing functions of genes
Measurement: association by literature curation

Genes (149):
ABCB1, ABCG2, ACTA2, ADIPOQ, AGT, ALPI, AR, ATF1, ATXN3, B2M, BACE1, BCL2L11, BRAF, BTLA, CADM1, CALB2, CCNT1, CD209, CD47, CDH1, CDK9, CDX1, CDX2, CHEK2, CISH,
CLEC4A, CLEC4M, COL2A1, CREB1, CROT, CRP, DMRT1, ELOB, ELOC, EPCAM, ERBB3, ESR2, ETV6, F11R, F5, FKBP4, FLNA, FOXL2, GABPA, GBA1, GH1, GHR, GTF2I, HBA1, HBA2,
HBB, HBD, HBG1, HLA-B, HNF4A, HSPA2, IDE, IFNG, IGF1, IGF2, IGH, INS, IRF1, IRF8, ITGA4, ITGA6, ITGAL, ITGB1, ITGB2, ITGB4, ITK, JAK2, JAML, KCNQ1, KL,
KLK3, KLK4, KSR2, LEPR, LHCGR, LILRB1, LILRB2, MAP3K8, MAPT, MCL1, MFN2, MIR122, MIR142, MIR494, MIR98, MKI67, MLH1, MMP1, MPL, MT-TK, MUC1, MUC2, NEFH, NEIL1, NF1,
NTHL1, PAK2, PARN, PIK3CA, PLAU, PLAUR, PNMT, POU2AF1, PPIA, PPP2R2B, PRDX2, PRKCA, PTPN13, PTTG1, PYCARD, RACK1, RET, RHCE, RHD, RYR1, SIRPA, SLC11A1, SLC19A2, SLC9A3, SNRPN,
SNURF, SOCS1, SOCS2, SOCS3, SOCS5, SP1, STAT1, STAT3, STAT5A, STK39, TERF1, TERF2, THRB, TLR9, TNFRSF14, TOR1A, TP53, UBD, UGT1A1, UGT1A6, USE1, VEGFA, XRN2, ZNF496
